# cardiac muscle cell contraction

Organism: Gallus gallus
Source: Gene Ontology annotations
Aspect: biological process
Evidence codes: IEA electronic annotation

The actin filament-based process in which cytoplasmic actin filaments slide past one another resulting in contraction of a cardiac muscle cell.

Genes annotated directly (1):
- GSN (gelsolin): involved in, IEA

Further genes annotated to more specific terms (22):
- A0A8V1A1B4
- CACNA2D1 (calcium voltage-gated channel auxiliary subunit alpha2delta 1)
- KCNE5 (potassium voltage-gated channel subfamily E regulatory subunit 5)
- KCNQ1 (potassium voltage-gated channel subfamily Q member 1)
- CACNA1D (calcium voltage-gated channel subunit alpha1 D)
- PKP2 (plakophilin 2)
- CACNA1C (calcium voltage-gated channel subunit alpha1 C)
- KCNE2 (potassium voltage-gated channel subfamily E regulatory subunit 2)
- KCNJ2 (Potassium inwardly rectifying channel subfamily J member 2)
- CACNB2 (calcium voltage-gated channel auxiliary subunit beta 2)
- KCNJ5 (Potassium inwardly rectifying channel subfamily J member 5)
- KCNE1 (potassium voltage-gated channel subfamily E regulatory subunit 1)
- SCN4B (sodium voltage-gated channel beta subunit 4)
- KCNE3 (potassium voltage-gated channel subfamily E regulatory subunit 3)
- KCNJ8 (Potassium inwardly rectifying channel subfamily J member 8)
- RYR2 (ryanodine receptor 2)
- KCNH2 (potassium voltage-gated channel subfamily H member 2)
- SNTA1 (syntrophin alpha 1)
- DLG1 (discs large MAGUK scaffold protein 1)
- KCNE4 (potassium voltage-gated channel subfamily E regulatory subunit 4)
- GPD1L (glycerol-3-phosphate dehydrogenase 1 like)
- ANK2 (ankyrin 2)

Identifier: GO:0086003
Parent terms: is a actin-mediated cell contraction; part of cardiac muscle contraction
Child terms with annotated genes: cardiac muscle cell action potential involved in contraction (22)
